Organism: Caenorhabditis elegans
Source: WormBase phenotype annotations

Genes whose perturbation gives this phenotype (11):
- ddl-2 (WASH complex subunit homolog 1): (RNAi) WBPaper00040689
- F56G4.10: (allele) WBPaper00049977
- sel-1 (S5 DRBM domain-containing protein): (allele) WBPaper00049977
- ddi-1 (Protein DDI1 homolog 1): (allele) WBPaper00049977
- F56G4.8 (ncRNA): (allele) WBPaper00049977
- ddl-1 (WASH complex subunit homolog 3): (RNAi) WBPaper00040689
- daf-2 (Insulin-like receptor subunit beta;Protein kinase domain-containing protein;receptor protein-tyrosine kinase): (RNAi) WBPaper00040689
- sel-11 (E3 ubiquitin-protein ligase hrd-1): (allele) WBPaper00049977
- egl-3 (Neuroendocrine convertase 2): (allele) WBPaper00028958
- png-1 (Peptide-N(4)-(N-acetyl-beta-glucosaminyl)asparagine amidase): (allele) WBPaper00049977
- sam-4 (BLOC-1-related complex subunit 5): (RNAi) WBPaper00040689

Further genes annotated to more specific terms (1):
pghm-1

Phenotype: post translational processing variant
Any variation in the posttranslational modification of a protein (which may include cleavage of peptide bonds) leading to the attainment of the full functional capacity of the protein compared to control.
Identifier: WBPhenotype:0000122
Parent terms: is a organism metabolism processing variant
Child terms with annotated genes: neuropeptide processing variant (1)
